Organism: Homo sapiens
Source: miEAA, miRWalk GO mature

microRNAs (53):
hsa-miR-146a-5p, hsa-miR-9-5p, hsa-miR-21-5p, hsa-let-7b, hsa-miR-204-5p, hsa-miR-339-5p, hsa-miR-34a-5p, hsa-miR-151a-5p, hsa-miR-17-5p, hsa-miR-129-2-3p, hsa-miR-200a-3p, hsa-miR-15a-5p, hsa-miR-138-5p, hsa-let-7g-5p, hsa-miR-34c-5p, hsa-miR-340-5p, hsa-miR-200b-3p, hsa-miR-141-3p, hsa-miR-191-5p, hsa-let-7c, hsa-miR-30b-5p, hsa-miR-499a-5p, hsa-miR-146b-5p, hsa-let-7e-5p, hsa-miR-98-5p,
hsa-miR-185-5p, hsa-miR-760, hsa-miR-92a-3p, hsa-miR-16-5p, hsa-miR-129-5p, hsa-let-7g, hsa-miR-132-3p, hsa-miR-200c-3p, hsa-let-7b-5p, hsa-let-7f-5p, hsa-let-7d-5p, hsa-miR-370-3p, hsa-miR-128-3p, hsa-miR-26b-5p, hsa-miR-125b-5p, hsa-miR-615-3p, hsa-let-7a-5p, hsa-miR-155-5p, hsa-let-7c-5p, hsa-miR-148b-3p, hsa-miR-210-3p, hsa-miR-26a-5p, hsa-miR-30c-5p, hsa-let-7e, hsa-miR-1-3p,
hsa-miR-429, hsa-miR-335-5p, hsa-miR-34b-3p

microRNA set: GO0001071 nucleic acid binding transcription factor activity
